hsa-miR-15a-5p
Homo sapiens, ENCORI (starBase), predicted sites supported by Argonaute CLIP-seq

Targets (2756):
A1CF, AADAT, AAGAB, AAK1, AASDHPPT, ABCB1, ABCB6, ABCB8, ABCC10, ABCC5, ABCF2, ABCF2-H2BK1, ABCF3, ABHD2, ABI2, ABL2, ABLIM1, AC004687.2, AC006030.1, AC007192.1, AC010422.8, AC018809.3, AC026954.2, AC046185.1, AC068946.2,
AC084337.2, AC092143.1, AC093884.1, AC104452.1, AC106886.5, AC116366.1, AC124312.1, AC132217.2, AC253536.7, ACAD9, ACBD5, ACO1, ACOX1, ACP2, ACSL1, ACSL3, ACSL4, ACSS2, ACTR2, ACVR2A, ACVR2B, ADAM10, ADAMTS1, ADAMTS5, ADAMTS6,
ADAR, ADARB1, ADAT2, ADCY1, ADD1, ADGRG6, ADGRL1, ADGRL2, ADNP2, ADRA2C, ADRB2, ADSS2, AEBP2, AFAP1, AFF4, AGA, AGAP3, AGFG1, AGO1, AGO2, AGO4, AGPAT3, AGPAT5, AGRN, AHCY,
AHNAK2, AJUBA, AK4, AK9, AKAP11, AKAP12, AKAP13, AKIRIN1, AKT2, AKT3, AL031708.1, AL096711.2, AL121758.1, AL136295.4, AL136295.5, AL139300.1, AL163636.1, AL358472.7, AL365205.1, AL441992.2, ALB, ALDH1A3, ALDH2, ALDH3B1, ALG3,
ALKBH5, ALPP, ALX4, AMER1, AMIGO1, AMMECR1, AMMECR1L, AMOT, AMOTL1, AMOTL2, AMT, ANAPC13, ANAPC5, ANGEL1, ANKFY1, ANKIB1, ANKRD11, ANKRD12, ANKRD13B, ANKRD13D, ANKRD17, ANKRD28, ANKRD33B, ANKRD39, ANKRD40,
ANKRD46, ANKRD50, ANKRD52, ANKS1A, ANLN, ANP32E, ANXA11, AP000944.5, AP001931.2, AP1G1, AP1S1, AP1S2, AP1S3, AP2A1, AP2B1, AP3B1, AP3D1, AP3M1, AP5S1, APAF1, APC, APH1B, API5, APLN, APLP2,
APMAP, APOB, APOD, APP, AQP11, AR, ARAP2, ARCN1, AREL1, ARFGAP2, ARFGEF1, ARFGEF2, ARFRP1, ARHGAP1, ARHGAP12, ARHGAP18, ARHGAP19, ARHGAP26, ARHGAP32, ARHGAP35, ARHGAP5, ARHGDIA, ARHGEF12, ARHGEF9, ARID5B,
ARIH1, ARK2N, ARL1, ARL10, ARL2, ARL5A, ARL5B, ARL8B, ARMC8, ARMCX1, ARMCX2, ARNT, ARPP19, ARRDC4, ARSB, ASAP1, ASB1, ASB13, ASCC3, ASH1L, ASNSD1, ASPH, ASPNAT, ASXL1, ATAD5,
ATF6, ATF7, ATG13, ATG14, ATG4A, ATG9A, ATIC, ATL2, ATOX1, ATP11A, ATP11C, ATP13A2, ATP13A3, ATP1B1, ATP1B2, ATP2A2, ATP2B1, ATP2B4, ATP5MC3, ATP6V0B, ATP6V0E2, ATP6V1B2, ATP6V1C1, ATP6V1G1, ATP7B,
ATPAF1, ATRX, ATXN1L, ATXN2, ATXN7L3, ATXN7L3B, AUP1, AURKAIP1, AVL9, AXIN2, B3GALT6, B3GAT3, B3GNT2, B4GALT1, B4GALT5, BACE1, BACE2, BACH1, BAG1, BAG3, BAG4, BAG5, BAHD1, BAP1, BAZ1A,
BAZ2A, BBC3, BCAP31, BCAS1, BCCIP, BCL2, BCL2L1, BCL2L11, BCL2L13, BCL2L2, BCL2L2-PABPN1, BCL7A, BCL7B, BCL9, BCL9L, BDNF, BET1L, BGN, BHLHE40, BICD1, BICDL1, BID, BIN1, BIRC5, BLCAP,
BLMH, BLOC1S5-TXNDC5, BLOC1S6, BOD1, BOLA3, BPNT2, BPTF, BRD1, BRD4, BRI3, BRK1, BRMS1, BRPF3, BRWD1, BRWD3, BSDC1, BTAF1, BTBD2, BTBD3, BTF3, BTG2, BTLA, BTRC, BUB3, BX470111.1,
BZW1, C11orf24, C11orf68, C12orf76, C15orf40, C1orf21, C1orf226, C1QB, C1QTNF5, C2orf42, C2orf68, C5orf24, C9orf72, CA12, CA2, CA8, CAAP1, CAB39, CABYR, CACNA1I, CACNA2D1, CACNA2D3, CACUL1, CALB2, CALM1,
CALU, CAMK2A, CAMKK2, CAMKV, CAMSAP1, CAMSAP2, CAMTA1, CAMTA2, CAND1, CANT1, CANX, CAP1, CAP2, CAPRIN1, CAPZA2, CARD10, CARD19, CARHSP1, CARM1, CARNMT1, CARS1, CASK, CAST, CAVIN1, CBFA2T3,
CBFB, CBL, CBX2, CBX4, CBX5, CBX6, CC2D1B, CCDC174, CCDC28A, CCDC47, CCDC50, CCDC59, CCDC6, CCDC78, CCDC80, CCDC85C, CCDC86, CCDC88A, CCDC88C, CCND1, CCND2, CCND3, CCNE1, CCNE2, CCNF,
CCNG1, CCNJ, CCNT1, CCNT2, CCNYL1, CCSER1, CCT2, CCT7, CD151, CD164, CD274, CD2AP, CD37, CD44, CD48, CD58, CD80, CD99L2, CDADC1, CDC14A, CDC14B, CDC23, CDC25A, CDC25B, CDC27,
CDC37, CDC37L1, CDC42, CDC42BPB, CDC42EP2, CDC42SE2, CDCA4, CDCA5, CDCA7L, CDH1, CDIPT, CDK12, CDK17, CDK19, CDK4, CDK5R1, CDK6, CDKN1A, CDKN2A, CDON, CDR2, CDS1, CDS2, CDV3, CEBPZOS,
CELF1, CEMIP2, CENPB, CENPT, CEP170, CEP170B, CEP20, CEP350, CEP43, CEP55, CEP85, CERK, CERS6, CFAP45, CFLAR, CGGBP1, CGN, CHAC1, CHD2, CHD6, CHD9, CHEK1, CHIC1, CHID1, CHM,
CHMP3, CHMP4B, CHORDC1, CHP1, CHPF, CHPT1, CHRM3, CHRNE, CHST14, CHST3, CHUK, CIAPIN1, CIBAR1, CIPC, CKAP4, CKAP5, CKB, CLASP1, CLCN3, CLCN5, CLCN7, CLDN1, CLDN12, CLDN4, CLDN6,
CLIP4, CLN8, CLNS1A, CLOCK, CLPB, CLPX, CLSTN1, CLSTN3, CLTB, CLTC, CLU, CLUH, CMC4, CMIP, CMPK1, CMTM4, CMTR1, CNBP, CNIH1, CNKSR3, CNNM2, CNNM3, CNOT11, CNOT2, CNOT6,
CNOT6L, CNOT7, CNPPD1, CNRIP1, CNTNAP1, COBLL1, COG3, COL12A1, COL1A1, COL1A2, COL4A1, COL6A1, COL6A2, COL8A1, COMMD9, COP1, COPA, COPS7A, COPS7B, COPZ1, COQ6, COQ9, COX10, COXFA4, CPD,
CPEB2, CPEB3, CPEB4, CPNE1, CPSF6, CPSF7, CRACR2B, CRAMP1, CREB1, CREB3L1, CREBL2, CREBRF, CREBZF, CREG1, CRELD1, CRIM1, CRK, CRKL, CRTC3, CRYBG1, CSDE1, CSF1, CSNK1G2, CSRNP1, CSRNP2,
CSTB, CSTPP1, CTBP2, CTC1, CTDSP1, CTDSP2, CTDSPL, CTH, CTNNA1, CTNNBIP1, CTNND1, CTSB, CTSF, CTTN, CTTNBP2, CUL2, CUL3, CXorf38, CYB561, CYB561A3, CYBC1, CYBRD1, CYFIP1, CYP1B1, CYP26B1,
CYP27C1, CYP2S1, CYP3A5, CYREN, DACT2, DAG1, DAGLA, DAPK1, DAPK3, DBI, DCAF10, DCAF6, DCAF7, DCAF8, DCAKD, DCP1A, DCP2, DCTN1, DCTN4, DCTN5, DCUN1D1, DCUN1D4, DDHD2, DDIT4, DDT,
DDX17, DDX21, DDX3X, DDX3Y, DDX5, DDX52, DDX54, DDX6, DEDD, DEF8, DENND11, DENND4A, DENND4B, DENND6A, DENR, DEPDC1B, DEPTOR, DESI1, DGCR2, DGKA, DGKD, DGKE, DHCR24, DHTKD1, DHX30,
DHX33, DIAPH1, DICER1, DIP2A, DIPK2A, DIRAS1, DIXDC1, DKK3, DLC1, DLD, DLG1, DLG3, DLL1, DLL4, DLST, DMPK, DMTF1, DMTN, DNAJA1, DNAJA2, DNAJB4, DNAJC16, DNAJC24, DNAJC5, DNAJC9,
DNM1L, DOCK4, DOCK5, DOLPP1, DOT1L, DPAGT1, DPH3, DPP8, DPY19L4, DPYSL3, DRAM1, DSEL, DSG2, DTD2, DTX2, DUS1L, DUS4L-BCAP29, DUSP2, DUSP3, DUSP6, DVL1, DVL3, DYNC1I1, DYNC1LI2, DYNLL2,
DYNLT3, DYRK1A, DYRK1B, DYRK2, DZIP1, E2F3, E2F7, ECHDC1, ECHDC3, ECSCR, EDA, EDARADD, EDC3, EEFSEC, EEIG1, EEIG2, EFCAB14, EFNA3, EFNB1, EFNB2, EFR3A, EGLN2, EGLN3, EID1, EIF1AD,
EIF1AX, EIF1AY, EIF2AK1, EIF2B1, EIF2S3B, EIF3A, EIF3F, EIF4B, EIF4E, EIF4EBP2, EIF4G1, EIF4G3, EIF4H, EIF5B, EIF6, ELF4, ELK4, ELL, ELL2, ELMO2, ELMOD1, ELOVL1, ELOVL5, ELOVL7, EMC4,
EMC6, EMILIN3, EML4, EN2, ENAH, ENC1, ENG, ENPP4, ENSA, ENTPD1, ENTPD4, ENTPD5, ENTPD6, ENTPD7, ENTR1, ENTREP3, EP400, EPB41L1, EPB41L4B, EPB41L5, EPC1, EPHA7, EPM2AIP1, ERAP1, ERC1,
ERF, ERG28, ERGIC1, ERI1, ERLIN2, ERMP1, ERRFI1, ESPL1, ESR1, ESRP1, ESRRA, ESRRG, ESYT1, ETFRF1, ETNK1, ETS1, ETV1, ETV3, EVI5, EVL, EXD3, EXOC1, EXOC2, EXOC7, EXOSC2,
EXT1, EXT2, EXTL3, EZH1, EZR, FADS1, FADS2, FAF2, FAM107A, FAM107B, FAM110C, FAM133B, FAM135A, FAM168A, FAM193B, FAM199X, FAM219A, FAM222B, FAM234A, FAM50A, FAM78A, FAM81A, FAM89A, FAM91A1, FANCI,
FARSA, FASN, FASTK, FAT3, FAT4, FAXC, FBLN1, FBXL18, FBXL20, FBXO10, FBXO21, FBXO3, FBXO33, FBXW11, FBXW7, FCF1, FDFT1, FECH, FEM1C, FERMT1, FERMT2, FGF2, FGF9, FGFR1, FGFR3,
FGFR4, FHDC1, FHIP1A, FHIP2A, FHIP2B, FHL1, FHL2, FIGNL2, FKBP10, FKBP1A, FKBP1C, FKBP5, FKBP9, FKRP, FLCN, FLNA, FLNB, FLOT2, FLT1, FMNL3, FN3KRP, FNBP1L, FNDC3A, FNDC3B, FNIP1,
FNIP2, FNTA, FOCAD, FOSL2, FOXD2, FOXF1, FOXG1, FOXK1, FOXK2, FOXO1, FOXO3, FOXP2, FOXP4, FRK, FRMD6, FRS2, FRY, FRYL, FSD1, FSTL1, FSTL4, FUBP1, FURIN, FUT1, FUZ,
FXR1, FXR2, FYCO1, FYN, FZD4, FZD6, G2E3, G3BP1, G3BP2, G6PD, GAA, GABARAPL1, GABRA1, GAK, GALC, GALNT1, GALNT4, GALNT7, GAN, GANAB, GAPVD1, GAREM1, GAS2L3, GATA2, GATA4,
GATAD2A, GATC, GBA2, GBF1, GCC1, GCC2, GCHFR, GCLC, GDA, GDI2, GET4, GFAP, GFPT1, GFRA1, GGA3, GID4, GID8, GIGYF1, GIMAP1-GIMAP5, GIMAP5, GINS1, GIT1, GLCE, GLIPR1, GLS,
GLT1D1, GLTP, GLUD1, GMEB2, GMPR2, GNA12, GNAI3, GNAL, GNAQ, GNAS, GNB1, GNG12, GNG7, GNL3L, GNPTAB, GNS, GOLGA1, GOLGA2, GOLGA3, GOLGA4, GOLGA7, GOLIM4, GOLM2, GOLT1B, GORASP1,
GORASP2, GOSR1, GOT2, GPAM, GPAT4, GPATCH8, GPBP1L1, GPC3, GPM6B, GPR107, GPR137, GPR180, GPR27, GPR63, GPRASP1, GPRC5A, GPX1, GRAMD2A, GRAMD2B, GRAMD4, GRB10, GRB2, GRIA2, GRIN1, GRK2,
GRK3, GSE1, GSK3B, GSTCD, GTF2H1, GTF3C3, GTF3C4, GTF3C5, GTPBP1, GUF1, GYS1, H2AZ2, H2BC21, HACD3, HADH, HAGHL, HAPSTR1, HAS2, HAS3, HAUS3, HBP1, HDAC7, HDGF, HEATR5A, HECTD1,
HECTD4, HEG1, HELLS, HELZ, HELZ2, HEY1, HGH1, HGSNAT, HIC1, HIC2, HID1, HINT1, HIPK2, HIPK3, HIRA, HIVEP2, HK2, HLA-DQA1, HMBOX1, HMBS, HMCES, HMGA1, HMGA2, HMGB3, HNF4A,
HNRNPA0, HNRNPA1, HNRNPA2B1, HNRNPA3, HNRNPDL, HOXA10, HOXA3, HOXC11, HOXC13, HOXC8, HOXD1, HPS3, HRK, HS6ST1, HSDL2, HSPA4L, HSPA8, HSPB7, HSPG2, HTRA1, HYCC2, IAH1, IARS1, IBTK, ICMT,
ID3, IER2, IFNAR1, IFNLR1, IFRD2, IGF1R, IGF2, IGF2BP1, IGF2BP3, IGF2R, IGHMBP2, IGSF3, IHH, IKBKB, IKZF2, IL10RB, IL18BP, IL1R1, IL2RB, IL4R, IL6R, ILF3, ILRUN, INCENP, ING5,
INO80B-WBP1, INPP1, INSR, IP6K1, IPO4, IPO7, IPO8, IPO9, IPPK, IQGAP1, IRAK1, IRAK2, IRF1, IRF2BP1, IRF2BP2, IRF2BPL, IRF4, IRS1, IRS2, IRS4, ISCA2, ISLR, ISOC1, IST1, ITGA2,
ITGB5, ITGB8, ITPR1, ITPRIPL2, ITSN2, IVD, IVNS1ABP, JADE1, JADE2, JAGN1, JAM3, JARID2, JCAD, JOSD1, JPH1, JPT2, JUNB, JUP, KANK1, KARS1, KATNAL1, KATNB1, KAZN, KBTBD2, KCMF1,
KCNC2, KCNC4, KCNG3, KCNH2, KCNJ11, KCNK1, KCNK5, KCNN4, KCNT2, KCTD12, KCTD2, KCTD20, KCTD3, KCTD5, KCTD8, KDELR2, KDM6A, KDM7A, KDR, KDSR, KIAA0319L, KIAA0408, KIAA1671, KIF18B, KIF1A,
KIF1B, KIF1C, KIF21A, KIF23, KIF2A, KIF3B, KIF5A, KIF5B, KITLG, KLC1, KLC2, KLF7, KLHDC10, KLHDC3, KLHL15, KLHL21, KLHL26, KLHL28, KMT2A, KMT2C, KMT2D, KMT2E, KMT5A, KPNA1, KPNA3,
KPNA5, KPNA6, KPNB1, KRAS, KXD1, L1CAM, LAMC1, LAMP1, LAMP2, LAMP3, LAMTOR3, LAMTOR4, LANCL1, LAPTM5, LARGE2, LARP1, LARP1B, LATS1, LATS2, LCOR, LCORL, LCP1, LDOC1, LFNG, LIMD1,
LIMS1, LIN28B, LIPH, LITAF, LLGL2, LMAN1, LMAN2, LMAN2L, LMBR1L, LMNA, LMOD1, LOXL2, LPIN2, LRATD2, LRCH3, LRCH4, LRIF1, LRIG1, LRIG2, LRP12, LRP6, LRPAP1, LRPPRC, LRRC1, LRRC14,
LRRC3, LRRC32, LRRC47, LRRC57, LRRC58, LRRC61, LRRFIP2, LRRTM2, LRSAM1, LSM11, LSM7, LSS, LTAP1, LTBP1, LTBP2, LTBP3, LTBP4, LUC7L3, LURAP1L, LUZP1, LY6E, LY9, LYPD5, LYPLA2, M6PR,
MACC1, MACO1, MADD, MAFG, MAFK, MAGI1, MAMDC2, MAMSTR, MAN2A2, MANBAL, MAP1A, MAP1B, MAP1S, MAP2K1, MAP2K2, MAP2K3, MAP2K7, MAP3K2, MAP3K21, MAP3K4, MAP3K7, MAP3K9, MAP4, MAP7, MAPK1,
MAPK11, MAPK14, MAPK3, MAPK8, MAPK9, MAPKAPK3, MAPKAPK5, MAPRE1, MAPRE2, MATCAP2, MAU2, MBNL1, MBNL2, MBP, MBTPS2, MCC, MCF2L, MCFD2, MCM2, MCRIP2, MCU, MDN1, MECOM, MECP2, MED1,
MED11, MED13, MED15, MED22, MED26, MEF2D, MEGF9, MEPCE, MEST, METTL16, MEX3C, MFAP3, MFRP, MFSD12, MGAT4A, MGRN1, MIA-RAB4B, MIB1, MICALL1, MICU1, MIDEAS, MIDN, MIEF2, MIER2, MIER3,
MIGA1, MINK1, MKNK1, MKX, MLEC, MLLT1, MLLT6, MLXIP, MMACHC, MMD, MME, MMP16, MMP3, MMS19, MN1, MNMIP1, MNT, MOB3A, MOB3B, MOB4, MON1B, MON2, MORF4L1, MOSMO, MOV10,
MPC1, MPP2, MPP7, MPRIP, MPZL1, MPZL3, MRGBP, MRPL11, MRPL14, MRPL19, MRPL35, MRPL37, MRPL4, MRPL50, MRPS16, MRPS18A, MRPS2, MRPS23, MRRF, MSL1, MSN, MST1R, MT1E, MT2A, MTAP,
MTARC1, MTCL1, MTFR1L, MTHFR, MTMR1, MTMR3, MTMR4, MTMR9, MTPAP, MTPN, MTR, MTRR, MTSS2, MTURN, MXD3, MYADM, MYB, MYBL1, MYCBP2, MYEF2, MYH10, MYL6, MYLK, MYO1C, MYO1G,
MYO5A, MYO5B, MYT1L, MZB1, N4BP1, NAA15, NAA25, NAA30, NAA40, NAA60, NABP1, NACC1, NACC2, NAE1, NAP1L4, NAPG, NARF, NARS1, NAT10, NAV1, NBAS, NBEA, NBN, NBR1, NCAM1,
NCAPD2, NCAPG, NCBP2AS2, NCKIPSD, NCOA4, NCOR2, NCS1, NDRG4, NDST1, NEBL, NECAP1, NECTIN1, NECTIN2, NEDD4L, NEMP1, NEO1, NEURL4, NEXMIF, NF1, NF2, NFAT5, NFATC3, NFE2L1, NFIB, NFIC,
NFIX, NFKB1, NFS1, NFYC, NHERF2, NHLRC2, NHLRC3, NHSL1, NHSL3, NID1, NIN, NIPA1, NISCH, NKAP, NKX3-1, NLK, NLRX1, NMD3, NMNAT2, NMT1, NNT, NOB1, NOC2L, NOCT, NOL4L,
NOTCH2, NPEPPS, NPLOC4, NPM1, NPR3, NPRL3, NPTN, NR2C2, NR2F6, NR4A1, NRARP, NRBP1, NRBP2, NRN1, NRP2, NRXN3, NSD1, NSD2, NSMCE3, NSMF, NT5C2, NTN1, NTRK2, NUAK1, NUAK2,
NUCKS1, NUDCD3, NUFIP2, NUP133, NUP160, NUP188, NUP210, NUP50, NUP58, NUP98, NXPH1, NYNRIN, OAF, OAS3, OBSCN, OCRL, ODC1, OGA, OGDH, OGFR, OGT, OIP5, OLR1, OMG, ONECUT2,
ORAI2, ORMDL3, OSBPL3, OSTM1, OTUB1, OTUD4, OTX1, OXA1L, OXSM, OXSR1, P3H2, PABIR1, PABIR2, PABPC4L, PABPN1, PAFAH1B1, PAFAH1B2, PAFAH2, PAG1, PAGR1, PAICS, PAK2, PALD1, PALM2AKAP2, PALS1,
PAM, PAN3, PANK1, PANK2, PANX1, PAPOLG, PAPPA, PAQR3, PAQR4, PARD6B, PARD6G, PARM1, PARP12, PAWR, PAX9, PBDC1, PBX3, PC, PCDH1, PCDHA1, PCDHA10, PCDHA11, PCDHA12, PCDHA13, PCDHA2,
PCDHA3, PCDHA4, PCDHA5, PCDHA6, PCDHA7, PCDHA8, PCDHA9, PCDHAC1, PCDHAC2, PCGF5, PCID2, PCMT1, PCNP, PCNX1, PCSK6, PCTP, PCYT1A, PDAP1, PDCD11, PDCD4, PDCL, PDE3B, PDE4A, PDE4D, PDGFA,
PDIA4, PDIA6, PDIK1L, PDK1, PDK2, PDK4, PDLIM5, PDP1, PDPK1, PDPR, PDRG1, PDXDC1, PDZD8, PEAK1, PEBP1, PECAM1, PEDS1, PEDS1-UBE2V1, PEG10, PELP1, PER1, PERP, PEX10, PEX12, PEX13,
PEX19, PEX26, PEX5, PFKFB3, PFKFB4, PFKL, PFKM, PGAM5, PGAP3, PGAP6, PGD, PGS1, PHACTR1, PHACTR2, PHAF1, PHB1, PHC2, PHC3, PHF19, PHF20, PHF3, PHIP, PHKA1, PHLDA3, PHLPP2,
PHYHIP, PI4K2B, PI4KB, PIAS1, PIAS2, PIEZO1, PIGB, PIK3C2A, PIK3C2B, PIK3R1, PIK3R2, PIKFYVE, PIM1, PIM2, PIM3, PIP4K2C, PIP4P1, PIP5K1A, PIP5K1C, PISD, PITPNA, PITPNM3, PKD1, PKDCC, PKN2,
PLA2G12A, PLA2G15, PLAG1, PLAGL1, PLBD2, PLD1, PLEC, PLEKHA1, PLEKHA3, PLEKHA5, PLEKHB2, PLEKHG3, PLEKHG4, PLEKHH1, PLPP1, PLPP2, PLPP3, PLPP6, PLPPR2, PLRG1, PLSCR4, PLXNA1, PLXNA2, PLXNB2, PLXNC1,
PLXND1, PMP22, PMPCB, PNISR, PNP, PNPLA6, PNPO, PNRC2, POC1B-GALNT4, POF1B, POLD3, POLDIP3, POLR1A, POLR1D, POLR1F, POLR2D, POLR3D, POLR3F, POM121, POM121C, PON2, POPDC1, POU2F1, POU3F2, PPARA,
PPARGC1A, PPARGC1B, PPFIA3, PPIA, PPIF, PPIG, PPIH, PPIL1, PPIL2, PPIL4, PPM1A, PPM1D, PPM1E, PPM1F, PPM1H, PPM1K, PPP1CA, PPP1R12A, PPP1R12B, PPP1R12C, PPP1R16B, PPP1R2, PPP1R26, PPP1R3B, PPP1R9B,
PPP2CA, PPP2R1A, PPP2R1B, PPP2R2D, PPP2R5C, PPP3CB, PPP3R1, PPP6C, PPP6R3, PPRC1, PPT1, PPTC7, PRDM4, PRELID3B, PRKAA1, PRKAA2, PRKAB2, PRKACA, PRKAG2, PRKAR1A, PRKAR2A, PRKCD, PRKCI, PRLR, PRMT2IP,
PROM2, PROX1, PRPS2, PRR11, PRR13, PRRC2C, PRSS22, PRTG, PRUNE1, PSAP, PSAT1, PSKH1, PSMB5, PSMD7, PSMD9, PSME3, PTBP1, PTBP2, PTBP3, PTCD3, PTCH1, PTDSS1, PTGFRN, PTGR3, PTK2B,
PTK7, PTPA, PTPN1, PTPN12, PTPN3, PTPN4, PTPRD, PTPRF, PTPRJ, PTPRN, PURA, PVR, PWWP2B, PXDN, PXDNL, PXN, PYCR2, PYGO2, PYM1, QARS1, QKI, QPRT, QSER1, QSOX1, QSOX2,
QTRT2, RAB10, RAB11FIP1, RAB11FIP2, RAB11FIP3, RAB11FIP5, RAB12, RAB14, RAB1A, RAB1B, RAB22A, RAB23, RAB3B, RAB40B, RAB40C, RAB4B, RAB4B-EGLN2, RAB6B, RAB8A, RAB8B, RAB9A, RABGAP1, RACGAP1, RAD23A, RAD23B,
RAD50, RAD9A, RAF1, RAI1, RAI14, RALGAPB, RAMAC, RANBP10, RANBP3, RANGAP1, RAP2C, RAPGEF1, RAPGEF2, RAPGEFL1, RAPH1, RARB, RARG, RARS1, RASEF, RASGEF1B, RASSF5, RASSF8, RBBP6, RBFOX2, RBL1,
RBM12, RBM15, RBM20, RBM23, RBM24, RBM25, RBM33, RBM4B, RBM7, RBMS1, RBMS2, RBPJ, RBSN, RCE1, RCOR1, RDX, RECK, REEP1, REEP3, RELN, RELT, REPIN1, RET, RETREG2, REV3L,
RFK, RFWD3, RFX1, RFX7, RGL1, RGMA, RGMB, RGP1, RGS2, RGS3, RGS5, RHBDL1, RHEB, RHOBTB2, RHOF, RHOG, RHOT2, RHPN1, RHPN2, RIC1, RIC8A, RIC8B, RICTOR, RIF1, RIMKLB,
RIMOC1, RIMS3, RLIM, RMDN3, RMP64, RNASE4, RNF10, RNF111, RNF114, RNF125, RNF138, RNF144B, RNF149, RNF152, RNF168, RNF213, RNF216, RNF217, RNF24, RNF31, RNF38, RNF41, RNF43, RNF44, RNF8,
RNH1, RNMT, RNPS1, ROBO2, ROBO4, ROCK2, RORA, RORB, RPL14, RPL18, RPL28, RPLP0, RPP25, RPRD1B, RPRD2, RPS6KA3, RPS6KA4, RPS6KB1, RPUSD1, RRAGA, RRAGC, RRAS2, RREB1, RRP1B, RSBN1,
RSF1, RTCB, RTF1, RTF2, RTL10, RTL8A, RTL8C, RTN3, RTN4, RUBCNL, RUNX1T1, RUSF1, SACM1L, SALL1, SAMD10, SAMD4A, SAMD8, SARM1, SAT1, SATB2, SAV1, SBF1, SBNO1, SBNO2, SCAI,
SCAMP1, SCAMP4, SCAMP5, SCAP, SCARB1, SCD, SCN2A, SCN2B, SCOC, SCRN1, SDC4, SDHAF2, SEC14L1, SEC22C, SEC24A, SEC61A1, SEH1L, SEL1L, SELENOI, SELENON, SELENOS, SEMA3B, SEMA6B, SEMA6D, SEMA7A,
SENP2, SENP5, SEPTIN11, SEPTIN2, SEPTIN3, SERF2, SERINC2, SERP1, SERPINB2, SESN1, SESN2, SESN3, SESTD1, SETD1B, SETD3, SETD5, SETD7, SF3A1, SF3A2, SF3A3, SFT2D3, SFXN1, SFXN2, SGCA, SGK1,
SGMS2, SH2B3, SH2D3C, SH3BGRL2, SH3BP4, SH3BP5L, SH3PXD2A, SH3PXD2B, SHC2, SHC3, SHISA5, SHMT1, SHOC2, SHPRH, SHROOM3, SIAH1, SIDT1, SIK1, SIK2, SINHCAF, SIPA1L2, SIRPA, SIX4, SKI, SKIL,
SLAMF7, SLC10A7, SLC11A2, SLC12A2, SLC15A4, SLC16A6, SLC17A5, SLC19A2, SLC1A2, SLC1A5, SLC20A2, SLC22A15, SLC22A17, SLC22A23, SLC25A22, SLC25A23, SLC25A36, SLC25A37, SLC25A38, SLC25A39, SLC26A1, SLC29A2, SLC2A13, SLC2A3, SLC2A4,
SLC2A8, SLC30A10, SLC30A4, SLC30A7, SLC31A2, SLC35A4, SLC35B2, SLC35E1, SLC35F5, SLC35G1, SLC36A1, SLC38A1, SLC38A12, SLC38A4, SLC38A9, SLC39A1, SLC39A10, SLC39A14, SLC39A9, SLC41A2, SLC41A3, SLC44A1, SLC44A2, SLC45A3, SLC46A1,
SLC46A3, SLC47A1, SLC4A7, SLC5A1, SLC5A3, SLC5A6, SLC60A1, SLC66A1, SLC66A2, SLC68A1, SLC6A11, SLC6A15, SLC6A8, SLC6A9, SLC7A1, SLC7A2, SLC7A5, SLC7A6, SLC9A1, SLC9A6, SLC9A8, SLF2, SLIT2, SMAD2, SMAD3,
SMAD5, SMAD7, SMAP1, SMARCA1, SMARCD2, SMC3, SMG5, SMIM11, SMIM13, SMPD1, SMURF1, SMURF2, SMYD4, SMYD5, SNAP23, SNAP47, SNCG, SNN, SNRK, SNRPA1, SNRPB2, SNRPC, SNRPN, SNTB2, SNURF,
SNX1, SNX11, SNX16, SNX17, SNX9, SOCS5, SOCS6, SOD2, SON, SORBS2, SORT1, SOS2, SOWAHC, SOX13, SOX5, SOX6, SP1, SPARC, SPATA2, SPCS3, SPECC1L, SPEN, SPINT2, SPOP, SPOUT1,
SPPL2B, SPRED1, SPRTN, SPRY4, SPRYD3, SPTAN1, SPTBN1, SPTBN2, SPTLC1, SPTY2D1, SQSTM1, SRCAP, SREBF2, SREK1, SRGAP1, SRP68, SRP72, SRPK1, SRPRA, SRPRB, SRPX, SRRM1, SRRM4, SRSF1, SRSF11,
SRSF2, SRSF5, SRSF9, SRXN1, SSH2, SSH3, SSR1, SSRP1, SSU72, ST3GAL1, ST3GAL4, ST6GAL1, ST8SIA3, STAM2, STARD13, STARD7, STAT3, STAT5A, STEAP3, STIP1, STK10, STK17A, STK33, STK35, STK38,
STK38L, STK40, STMN2, STMN4, STMND1, STRADA, STRN4, STX16, STX17, STX1A, STX3, STX4, STX5, STX6, STXBP1, STXBP3, STXBP5, STYX, SUCO, SUGT1, SULT4A1, SUMO3, SUN1, SUPT16H, SURF4,
SUSD6, SUZ12, SVEP1, SVIL, SVIP, SYDE1, SYDE2, SYNJ1, SYNPO, SYNRG, SYPL1, SYS1, SYT13, SYT14, SYVN1, TAB3, TACC1, TACO1, TADA2B, TAF7, TAF8, TAF9B, TANC2, TAOK1, TAOK2,
TARBP1, TARBP2, TARS2, TATDN2, TBC1D10B, TBC1D13, TBC1D14, TBC1D16, TBC1D20, TBC1D24, TBC1D2B, TBC1D31, TBC1D7, TBC1D8, TBC1D9, TBCC, TBCCD1, TBCEL, TBL1X, TBL1XR1, TBP, TBPL1, TBX2, TBX3, TCAIM,
TCAP, TCF3, TCF4, TCIM, TCP1, TCTN1, TDP1, TEAD1, TECPR2, TELO2, TENM2, TEPSIN, TERF2IP, TET3, TFAP2A, TFAP2C, TFAP4, TFCP2, TFG, TFPI2, TFRC, TGFBR3, TGFBRAP1, TGIF2, TGOLN2,
THAP6, THBD, THBS1, THEM6, THEMIS2, THRB, THSD4, THUMPD1, THY1, TICRR, TIGAR, TIMM10B, TIMP2, TK2, TLE4, TLK1, TLL1, TLN1, TM4SF1, TM7SF3, TMBIM1, TMBIM6, TMCC1, TMED10, TMED8,
TMED9, TMEM100, TMEM109, TMEM121B, TMEM123, TMEM126A, TMEM127, TMEM130, TMEM135, TMEM138, TMEM154, TMEM161A, TMEM161B, TMEM167B, TMEM168, TMEM178B, TMEM181, TMEM183A, TMEM184A, TMEM184B, TMEM219, TMEM229B, TMEM245, TMEM248, TMEM250,
TMEM255A, TMEM258, TMEM259, TMEM268, TMEM33, TMEM41A, TMEM41B, TMEM43, TMEM45B, TMEM63B, TMEM70, TMEM87A, TMEM87B, TMF1, TMPPE, TMTC4, TNFAIP1, TNFAIP3, TNFRSF10B, TNFRSF1A, TNFSF9, TNIK, TNIP2, TNKS, TNPO1,
TNRC6A, TNRC6B, TNS1, TOB2, TOLLIP, TOM1L2, TOMM20, TOMM34, TOMM6, TOP3A, TOR3A, TOR4A, TP53BP2, TP53INP1, TP53INP2, TPM1, TPM2, TPM3, TPPP3, TPRG1L, TPT1, TRABD2B, TRAF4, TRAK1, TRAM1,
TRAM2, TRANK1, TRAPPC10, TRAPPC2B, TRAPPC4, TRIB1, TRIM11, TRIM16, TRIM35, TRIM37, TRIM44, TRIM66, TRIP10, TRIP11, TRMT112, TRMU, TRPC4AP, TSC1, TSC22D1, TSC22D2, TSC22D3, TSEN15, TSPAN17, TSPAN3, TSPAN5,
TSPYL2, TSPYL4, TSPYL5, TSR3, TTC17, TTC23, TTC38, TTC39C, TTL, TTLL4, TTLL7, TTN, TTPAL, TUBA1A, TUBB3, TUFT1, TULP3, TUSC3, TVP23B, TXLNA, TXLNG, TXN2, TXNDC5, TXNIP, TYRO3,
U2SURP, UAP1L1, UBA6, UBAP1, UBE2A, UBE2B, UBE2D3, UBE2E1, UBE2H, UBE2I, UBE2J1, UBE2K, UBE2O, UBE2Q1, UBE2Q2, UBE2QL1, UBE2R2, UBE2V1, UBE2W, UBE2Z, UBE3B, UBE3C, UBE4A, UBE4B, UBFD1,
UBL3, UBL4A, UBN1, UBN2, UBP1, UBR3, UBTD2, UCP2, UFC1, UFL1, UGGT1, UGT8, UHMK1, UHRF2, UNC119B, UNC13A, UNC5B, UNG, UNKL, UPF1, UQCC1, UQCR11, UQCRC2, URGCP, UROS,
USP12, USP13, USP14, USP15, USP19, USP22, USP24, USP25, USP3, USP31, USP32, USP36, USP37, USP38, USP42, USP44, USP53, USP6NL, USP7, USP9X, UTP25, UTRN, VAMP1, VAMP8, VANGL1,
VANGL2, VAPB, VASP, VAT1, VCL, VDAC1, VDAC3, VEGFA, VEGFB, VEZT, VMA12, VMA21, VPS13A, VPS26C, VPS33B, VPS36, VPS37B, VPS37C, VPS4A, VPS50, VPS51, VSIG10, VTA1, VTCN1, VTI1A,
VTI1B, WAPL, WARS2, WASF2, WASHC4, WASL, WBP1, WBP11, WBP1L, WBP2, WDCP, WDR20, WDR26, WDR33, WDR37, WDR4, WDR43, WDR47, WDR75, WDR82, WDR83OS, WDTC1, WEE1, WIPF1, WIPI2,
WNK2, WNK3, WNT10B, WNT3A, WNT5B, WSB1, WSB2, WWP1, WWP2, XIRP2, XPC, XPNPEP3, XPO5, XPO6, XPO7, XPOT, XPR1, XRCC2, XRCC5, XRN1, YAP1, YIF1B, YIPF4, YIPF6, YOD1,
YRDC, YTHDC1, YTHDF1, YWHAE, YWHAG, YWHAH, YWHAQ, ZBED6, ZBTB10, ZBTB11, ZBTB16, ZBTB20, ZBTB33, ZBTB34, ZBTB37, ZBTB39, ZBTB40, ZBTB43, ZBTB44, ZBTB46, ZBTB47, ZBTB5, ZBTB7B, ZC3H11A, ZC3H12C,
ZC3HAV1L, ZCCHC2, ZCCHC24, ZCCHC3, ZCCHC4, ZDHHC12, ZDHHC16, ZDHHC17, ZDHHC18, ZDHHC22, ZDHHC23, ZDHHC24, ZER1, ZFAND3, ZFAND5, ZFAND6, ZFHX2, ZFHX3, ZFHX4, ZFP1, ZFP28, ZFP36L2, ZFYVE1, ZFYVE26, ZHX1,
ZKSCAN1, ZKSCAN2, ZKSCAN8, ZMAT3, ZMIZ1, ZMYM2, ZMYND11, ZMYND8, ZNF106, ZNF117, ZNF134, ZNF148, ZNF202, ZNF212, ZNF217, ZNF264, ZNF267, ZNF275, ZNF280D, ZNF286A, ZNF326, ZNF33B, ZNF346, ZNF362, ZNF367,
ZNF397, ZNF436, ZNF445, ZNF501, ZNF503, ZNF512B, ZNF518A, ZNF532, ZNF592, ZNF609, ZNF622, ZNF623, ZNF627, ZNF652, ZNF664, ZNF678, ZNF701, ZNF704, ZNF771, ZNF853, ZNF91, ZNHIT6, ZNRF2, ZNRF3, ZRANB1,
ZSCAN22, ZSCAN25, ZSCAN9, ZSWIM1, ZSWIM3, ZYX
